Gene list: abnormal testosterone level
Species: Homo sapiens
Database: Harmonizome dataset GWASdb SNP-Phenotype Associations
Description: An anomalous concentration of testosterone in the blood. (Human Phenotype Ontology, HP_0030087)
Link: http://jjwanglab.org/gwasdb/gwasdb2/gwasdb2/go_trait/HP:0030087
Set type: phenotype
Association: gene-phenotype associations by manual GWAS curation
Measurement: genetic association by data aggregation from genome-wide association and other genetic association studies

Genes (14):
- SHBG (sex hormone binding globulin)
- PRKCE (protein kinase C epsilon)
- CNTNAP4 (contactin associated protein family member 4)
- MYOCD (myocardin)
- ADRA1D (adrenoceptor alpha 1D)
- HAO1 (hydroxyacid oxidase 1)
- CYP4B1 (cytochrome P450 family 4 subfamily B member 1)
- NTM (neurotrimin)
- TTC41P (tetratricopeptide repeat domain 41, pseudogene)
- EHD3 (EH domain containing 3)
- PLEKHA8 (pleckstrin homology domain containing A8)
- FKBP14 (FKBP prolyl isomerase 14)
- SCRN1 (secernin 1)
- CYP19A1 (cytochrome P450 family 19 subfamily A member 1)
